GO term: regulation of gluconeogenesis
Species: Macaca mulatta
Database: Gene Ontology annotations
Description: Any process that modulates the frequency, rate or extent of gluconeogenesis, the formation of glucose from noncarbohydrate precursors, such as pyruvate, amino acids and glycerol.
Identifier: GO:0006111
Parent terms: is a regulation of glucose metabolic process; is a regulation of carbohydrate biosynthetic process
Regulates: regulates gluconeogenesis
Child terms with annotated genes: negative regulation of gluconeogenesis (13); positive regulation of gluconeogenesis (15)
Aspect: biological process
Evidence codes: IBA biological aspect of ancestor; IEA electronic annotation; ISS sequence or structural similarity

Genes annotated directly (2):
- TCF7L2 (transcription factor 7 like 2): involved in, IBA
- FBP1 (fructose-bisphosphatase 1): involved in, IEA; ISS

Genes annotated directly: involved in, IEA (6):
- ZNF692 (zinc finger protein 692)
- ACADM (acyl-CoA dehydrogenase medium chain)
- PDK2 (pyruvate dehydrogenase kinase 2)
- DGKQ (diacylglycerol kinase theta)
- CRY1 (cryptochrome circadian regulator 1)
- OGT (O-linked N-acetylglucosamine (GlcNAc) transferase)

Further genes annotated to more specific terms (26):
- PRKAG2 (protein kinase AMP-activated non-catalytic subunit gamma 2)
- GCK (glucokinase)
- SIK1 (salt inducible kinase 1)
- PPARGC1A (PPARG coactivator 1 alpha)
- ADIPOQ (adiponectin, C1Q and collagen domain containing)
- C1QTNF3 (C1q and TNF related 3)
- NR0B1 (nuclear receptor subfamily 0 group B member 1)
- FOXO1 (forkhead box O1)
- ARPP19 (cAMP regulated phosphoprotein 19)
- PGP (phosphoglycolate phosphatase)
- EP300 (E1A binding protein p300)
- GCG (glucagon)
- SIRT6 (sirtuin 6)
- CREB1 (cAMP responsive element binding protein 1)
- KAT2A (lysine acetyltransferase 2A)
- NNMT (nicotinamide N-methyltransferase)
- PRKAG3 (protein kinase AMP-activated non-catalytic subunit gamma 3)
- DDB1 (damage specific DNA binding protein 1)
- SIRT7 (sirtuin 7)
- PRKAG1 (protein kinase AMP-activated non-catalytic subunit gamma 1)
- MTCL2 (microtubule crosslinking factor 2)
- PRKACA (protein kinase cAMP-activated catalytic subunit alpha)
- SIRT1 (sirtuin 1)
- USP7 (ubiquitin specific peptidase 7)
- CTDSPL2 (CTD small phosphatase like 2)
- C1QTNF12 (C1q and TNF related 12)
